PMC4196925-pone.0109760.s005.xlsx-Supp Table 1 Genes In Immune mo-YY1 Mod YY1
Homo sapiens, Enrichr library Rummagene transcription factors

Study: PMC4196925
Set type: gene sets mined from supplementary tables of open-access papers
Resource: https://rummagene.com/

Genes (96):
ABCC5 AKIRIN1 AKT1 ARSG ASB7 BRAP BRD3 CASS4 CASTOR2 CASTOR3P CBX1 CHI3L1 CLP1 CLPX CRKL CRLF3 CTDSP2 CXCL5 CXCL6 CYB561D1 DCUN1D1 DHX40 DTD1 EPB41 EPHB4
FIP1L1 FNBP1 FOXN3 GMCL1 GMCL2 HNRNPC HNRNPCL1 HNRNPCL2 HNRNPCL4 IDS IKBIP JAK1 KISS1R KPNA1 LSM14A LY75 LY75-CD302 MAT2B MBP MIB1 MKRN2 MME MOB4 NCOA4 NUFIP2
ORC4 PAIP2 PHF13 PHF2 PHF20 PIK3C3 PITPNB PLEKHG3 POLR2C PPP1R12B PPP2R2D PRKDC PRUNE1 PUM2 PWWP2A RAB22A RAD21 RMND5A RTF1 SF3A1 SLAIN2 SLBP SMAD2 SMAD4 STK4
TAB2 TAF4 TBC1D20 TCFL5 TGM3 THAP1 TMEM184B TMEM45B TNFRSF9 TPRG1L TRIM23 TRIM24 TTF1 U2AF2 VEZF1 WDR82 YY1 ZNF384 ZNF398 ZNF436 ZRANB1
